Set: Peroxides
Species: Homo sapiens
Database: Harmonizome dataset CTD Gene-Chemical Interactions
Description: Compounds of structure ROOR'. (Chemical Entities of Biological Interest Ontology, CHEBI_25940)
Link: http://ctdbase.org/detail.go?type=chem&acc=D010545
Set type: chemical
Association: gene-chemical associations by manual literature curation
Measurement: association by literature curation

Genes (9):
HMOX1 MAPK1 SOD1 NFE2L2 EGF CAT MAPK3 TGFB1 IL1B
